Phenotype: muscle cell of abdominal 5 ventral oblique muscle 6
Species: Drosophila melanogaster
Database: FlyBase phenotype annotations (phenotypic class, or the anatomical structure affected)
Description: Any muscle cell (FBbt:00005074) that is part of some abdominal 5 ventral oblique muscle 6 (FBbt:00058651).
Identifier: FBbt:00000842
Synonyms: A5 VO6 cell
Parent terms: is a muscle cell of ventral oblique muscle 6; is a abdominal 5 ventral oblique muscle cell; part of abdominal 5 ventral oblique muscle 6

Genes whose perturbation gives this phenotype (1):
- LanA (Laminin A): LanA<9-32> (embryonic stage) PMID:7781902
